negative regulation of cell adhesion (GO:0007162)
Danio rerio, FishEnrichr library GO Biological Process 2018

Set type: genes annotated to a Gene Ontology biological process

Genes (15):
snai1b plxnc1 si:ch211-127b11 plxnb2b si:dkey-183c2 plxna3 plxnb3 plxna1a plxnb2a.1 plxnb1b plxnb1a ripor2 plxna4 plxna1b plxna2
